# PKG1/PRKG1

Organism: Homo sapiens
Source: PTMsigDB
Category: kinase substrate sites curated by PhosphoSitePlus

Substrates and sites (32):
- CCDC80 (coiled-coil domain containing 80): S434; S409
- HRH1 (histamine receptor H1): S398; S396
- PPP1R14A (protein phosphatase 1 regulatory inhibitor subunit 14A): T38
- TRPC3 (transient receptor potential cation channel subfamily C member 3): T11; S336
- TRPC6 (transient receptor potential cation channel subfamily C member 6): T70; S322
- ARPP19 (cAMP regulated phosphoprotein 19): S104
- RHOA (ras homolog family member A): S188
- ORAI1 (ORAI calcium release-activated calcium modulator 1): S34
- PRKAR1A (protein kinase cAMP-dependent type I regulatory subunit alpha): S101
- LIPE (lipase E, hormone sensitive type): S853
- ENSA (endosulfine alpha): S109
- SRF (serum response factor): T159
- GTF2I (general transcription factor IIi): S784; S412; S743; S371
- PRKG1 (protein kinase cGMP-dependent 1): S65
- ARHGEF6 (Rac/Cdc42 guanine nucleotide exchange factor 6): S684
- RAP1GAP2 (RAP1 GTPase activating protein 2): S7
- PTS (6-pyruvoyltetrahydropterin synthase): S19
- TRPC1 (transient receptor potential cation channel subfamily C member 1): S206; T347
- VASP (vasodilator stimulated phosphoprotein): T278; S239; S157
- RGS18 (regulator of G protein signaling 18): S216
- TBXA2R (thromboxane A2 receptor): T332; S330; S331
- FHOD1 (formin homology 2 domain containing 1): S1131
- LASP1 (LIM and SH3 protein 1): S146
- TSC2 (TSC complex subunit 2): S1364
- GATA4 (GATA binding protein 4): S262
- CBS (cystathionine beta-synthase): S227; S525
- TTN (titin): S4099; S4185; S4092; S4010; S11878
- RGS2 (regulator of G protein signaling 2): S46; S64
- RAP1B (RAP1B, member of RAS oncogene family): S179
- PDE5A (phosphodiesterase 5A): S102
- STMN1 (stathmin 1): S63
- SLC6A4 (solute carrier family 6 member 4): T276
